Gene set: Carcinoma In Situ Of Bladder
Species: Homo sapiens
Database: Harmonizome dataset DisGeNET Gene-Disease Associations
Link: https://www.disgenet.org/browser/0/1/0/C0154091
Set type: disease
Association: gene-disease associations curated from genetic association studies
Measurement: genetic association by data aggregation from genome-wide association and other genetic association studies

Genes (16):
- HRAS (HRas proto-oncogene, GTPase)
- TBL1XR1 (TBL1X/Y related 1)
- FANCC (FA complementation group C)
- TSC1 (TSC complex subunit 1)
- MTOR (mechanistic target of rapamycin kinase)
- STAG2 (STAG2 cohesin complex component)
- ERCC2 (ERCC excision repair 2, TFIIH core complex helicase subunit)
- RB1 (RB transcriptional corepressor 1)
- NOTCH2 (notch receptor 2)
- KDM6A (lysine demethylase 6A)
- ERBB3 (erb-b2 receptor tyrosine kinase 3)
- NOTCH1 (notch receptor 1)
- MDM4 (MDM4 regulator of p53)
- TP53 (tumor protein p53)
- ATM (ATM serine/threonine kinase)
- FGFR3 (fibroblast growth factor receptor 3)
